cannabinoid receptor activity
Canis lupus familiaris, Gene Ontology annotations

Combining with a cannabinoid to initiate a change in cell activity. Cannabinoids are a class of diverse chemical compounds that include the endocannabinoids and the phytocannabinoids.

Identifier: GO:0004949
Synonyms: cannaboid receptor
Parent terms: is a G protein-coupled receptor activity
Aspect: molecular function
Evidence codes: IBA biological aspect of ancestor; IEA electronic annotation

Genes annotated directly (2):
- GPR55 (G protein-coupled receptor 55): enables, IBA; IEA
- CNR2 (cannabinoid receptor 2): enables, IEA; IBA
